Organism: Homo sapiens
Source: KEA3, The Kinase Library library
Content: substrates predicted from peptide-array kinase motifs

Predicted substrates (780):
RPRD2, PTPN14, FHIP1B, PIK3R2, LARP1, IFI16, PLEKHA6, AQP9, HIVEP1, NUMA1, FOXO3, ATG16L1, NUDT5, CAMK2D, NARS1, TJP1, SYTL2, SYNPO2, PGBD3, ARHGEF7, RGS3, ARHGEF11, ORC1, BATF, PEAK1,
LIMK2, HNRNPU, PRPS1, KCNK12, SPATS2L, CLASP2, INCENP, MYO9B, CYC1, SON, NQO1, SRGAP2, POLDIP3, DPF2, PHF2, CCDC28A, ADD3, HDAC6, ESD, MAP4, LIMA1, TP53, SLC16A7, PEG10, TXLNA,
NFKB1, RANBP2, SUPT6H, SHROOM1, SACK1B, PNN, FXR2, CNNM4, CEP55, ADNP, PPARA, NCOR2, SLBP, RBL2, HABP4, MLPH, RPL19, AGFG1, KRAS, PCF11, NR4A3, COL17A1, RSBN1L, PAK6, RCC1,
AKR1C2, AKR1B1, ZNF324, STK11, RSF1, CAVIN2, ITPRIP, SH3BP1, CAP1, MASTL, BICD2, HDAC7, TANC1, DAB2, CBX1, NHS, TBC1D14, VGLL4, MAP3K3, AKR1C1, CAD, ABRA, PRRC2A, CCDC33, POU6F1,
PPP2R5A, TRIP11, PPFIA4, CKAP5, USP36, BAG3, ARHGEF26, CIAPIN1, SRSF7, SNCAIP, NOP56, SPEN, FHOD1, H2BC12, DCTN1, SRRM2, PTPDC1, PPM1F, ELF2, ERF, BUB1, MDC1, SNX15, POLH, FGD6,
TOM1, SIPA1L1, RPL18, FGF14, RARS1, SFSWAP, HDAC4, GAS7, LSR, ADGRB1, MYC, H3-7, UBR5, ARHGEF5, DTL, KANK3, H3C14, CNOT12, DLG5, BAIAP2, DTX1, WARS1, DLGAP5, ARHGEF28, NOC2L,
CNNM3, H3C3, RGPD3, PRAM1, NIPBL, PRDM15, STK10, PRR12, CAMSAP1, TNRC6B, TNS3, POM121, GRB7, GRIK1, SYN1, LIMD1, H3C13, PPP1R37, TNS1, CBFA2T3, UNC13D, H3C2, APC, MRNIP, TPR,
SSH1, TBKBP1, DDI2, TRPM7, SF3A2, DDX5, ZNF326, BICC1, PDLIM3, FAM193A, PCP4L1, ARVCF, OSBPL11, TCF20, TRIM56, AFDN, H2AC20, LIMCH1, HMGXB4, ZNF692, PAN3, GAB2, CPAP, DENND1A, PLEKHA4,
SRSF1, TMEM9, ZNF219, ZNF451, DNAJB1, KCNQ3, AKAP8, ALAD, RSBN1, FOXK2, SETX, SWI5, CHTF18, ARAP3, BCLAF1, CLTB, H3C15, ABLIM1, APLNR, KIAA0930, ZNF511-PRAP1, SRSF2, DDX24, MAP7D1, TNRC6C,
ADD2, PRR15, MZF1, GGA3, MAVS, SELENBP1, AHNAK, CIC, DENND4B, TRIP12, TMEM245, FASN, CDK12, RNF111, EVL, AMOT, GPATCH8, CELSR2, SMN1, PERM1, RALA, H3C1, PCYT1A, STUB1, NFKB2,
UBAP2L, ZDHHC5, TMCC3, NUP155, CNNM2, PTPN21, PLCH1, KIAA1671, NHSL3, FAF1, RACGAP1, CIZ1, MYPN, H3C4, H3C8, H2BC21, VCPIP1, JMY, TANC2, CHMP4C, HTT, TAB3, TIAM1, KIAA1217, TSC22D4,
DONSON, NFATC2, EGLN2, THRAP3, MEPCE, ARHGEF2, H2AC18, JPH1, TBC1D5, TBX2, MAPT, NADK, PLEKHG2, TBX3, SOX17, BCAR1, PPFIA1, KIF22, MATR3, ROCK2, H2AC19, RNF5, ITCH, SRSF4, MAP3K2,
PAK3, HERPUD2, MARS1, CHD3, ICE2, TECPR2, NUP35, H3C6, AHNAK2, SCML2, RRP1B, MCM2, FAM53C, WASHC2C, GPSM3, GTSE1, HNRNPA2B1, ILF3, EPB41, EIF4E, SNTB2, YOD1, GEM, ITGA2B, CDC42EP1,
MVB12A, BRD4, H2AC6, SLF1, SSX2IP, KTN1, MFAP1, PRUNE2, BCL2L13, SLC25A11, ITGB5, H3C11, SAP130, STK4, CBARP, APOL1, DCX, ACIN1, CFL1, HNRNPUL2, FCHSD2, TRPC5, PIK3R4, SYNJ1, IMMT,
FGG, HSPA6, NSD1, H1-4, SRC, NCOA5, ATAD2, KMT5A, NR4A1, H3C10, CCDC85C, LRBA, GTF2IRD1, GIGYF1, SH2D3C, BNIP3, ENAH, NHSL1, IL6ST, LRFN4, FGD5, PELI1, H3C7, ZNF318, KHSRP,
NSD3, CEP89, NOP2, DSCAM, ANKRD13D, DNM1L, CHAF1A, SORBS2, SERBP1, FBXO46, TNFAIP3, PRKCE, DTNA, CYP2E1, EIF2A, CCDC120, ARHGEF17, HMGB1, ACLY, SH3BP5, PARVA, MTMR3, PLCB2, SLCO4A1, RND3,
MAP3K21, CENPE, ARL6IP6, EP400, H1-5, NUP98, H2AC21, HOMER3, MAP2K7, ANLN, H3C12, CDK13, CASKIN1, FAM171A2, MAP2K3, CHAMP1, INTS1, LYSMD2, UBR4, SNIP1, NIN, AFF4, OLR1, JUNB, NAV3,
SLF2, LATS1, NEFH, ZNF148, BRD3, BUB1B, OCLN, SAFB2, RAD18, CXXC1, TASOR2, PDE12, NDRG1, DNAJB12, NEB, MARCKSL1, SH2D3A, MTUS1, SHANK3, CRACDL, SH3RF3, ZNF185, STK38L, TGM1, OBSCN,
KIF11, RBM12B, GAS2L1, PHLPP1, WASHC2A, ZSCAN18, SCN5A, HNRNPD, YAF2, HP1BP3, SUCO, PAPLN, GSTO1, SPECC1L, RPS4X, H1-3, TRIO, DOCK5, LUZP1, ADD1, FOXK1, QPRT, MTMR6, CARMIL1, PTPN11,
ERCC6L, H2BC8, SLX4, SULT2B1, NSD2, CREBBP, H2BC10, AKR1B10, AIFM1, RGPD4, SPN, JUN, THOC2, TFG, YY1, VIM, EIF4G2, MED1, BRAF, SIN3B, STK39, RLF, PDS5B, ERRFI1, PARD3,
DMTN, SYTL4, RSL1D1, NR4A2, MICALL1, RCSD1, RPS6KB2, BCCIP, ELF1, TCEAL1, H2BC12L, TPD52L2, NDRG2, MYH9, STK38, CIT, BCAR3, LEO1, MAP7, PPM1J, ZNF511, GAREM1, CISD2, ZC3HAV1, AEBP2,
RPUSD2, MZT2B, IRS2, PTK2, YTHDC1, PALLD, ASXL1, SRSF6, CCDC86, GPBP1L1, LMNB2, SMAP2, RBMXL1, SSBP4, SF3B1, CD2AP, LBR, GPR68, ATN1, PROB1, MCRIP2, KMT2B, SRSF11, NAV1, FCHO2,
ZNF622, GOLGB1, BABAM1, GRK4, OSBPL10, PITPNA, RREB1, CKAP2L, PRKD3, ZNF784, RPP30, ENPP1, KIAA1191, CFL2, STXBP5, AKR1C3, CT83, ITPRID2, FOXO1, AKAP12, RGS14, PRICKLE3, MAP2, RIPK2, EIF4B,
TBC1D30, MYO18B, SNX2, CAMSAP2, SSB, PIKFYVE, SHANK2, AKAP17A, KIF1A, STK36, RSRC2, PIP4K2C, METTL14, MYL6B, CRMP1, ITGB4, GIT1, EPS8L3, COBLL1, NCF1, PPIA, ABHD11, H2BC7, LMO7, TTN,
EPS15L1, H2BC14, FANCD2, ZNF609, TACC1, AKAP1, WEE1, TESK2, GTF2F1, TCOF1, FBP1, EXPH5, RBM12, TEX2, PA2G4, CALD1, IKBKG, PLEKHA7, STX16, TRA2A, ANKS1A, IRX4, KMT2C, CHD1, NEURL1B,
NOP14, PRR5, FOXC1, SLAIN2, EMILIN1, N4BP2, SAFB, ARHGAP30, ZC3H14, ATG16L2, PAK4, ABL2, UHRF1, SNRPD2, SHROOM2, NEDD1, USP10, BAD, ITGB2, MINK1, API5, SCAF1, SRCIN1, NF1, MAGED2,
H3-4, YAP1, DIAPH1, ATF7IP, PDLIM2, WDR11, HEXIM2, ATP7B, IRS1, USP42, GJA1, DEAF1, MYO18A, TENT4A, MAP7D2, AKAP13, HJURP, CSTB, TSEN54, NAV2, USP15, CHD2, HTATSF1, UBN2, ANKLE2,
FKBP4, CEP152, SYN2, MYH1, RPLP1, RASA3, CITED2, MARK2, KNOP1, PXN, MAP1A, CEP164, ZZEF1, NACAD, ATP8B1, DPYSL2, NFATC1, ATF4, PHLDB2, MTCL1, PDS5A, H2BC4, MTF2, XRCC1, FAAP100,
ZNF816, BRD1, RGPD1, HAUS8, LSM11, PTOV1, MEF2D, FAAP20, MICALL2, SHROOM3, H2BC6, SART1, MRTFB, BRCA1, POM121C, TTC28, DCP1A, AAK1, MZT2A, MPRIP, PLEKHA5, PLEC, NCAPG, PCDH9, H2AX,
RBMX, USP24, SPP1, IRF2BP2, LMOD1, SMN2, PRRT2, DVL3, PLK1, JPT2, TENM4, FMNL1, PPFIBP1, GTF2I, RALGPS2, KAT6B, PHF6, DCDC2, KMT2A, NKTR, ADAM12, MTMR14, DOT1L, RRAD, RGPD2,
ARID1A, TSC2, EXOC3L2, MAPRE2, ANKRD17, NELFE, JMJD1C, SRRM1, BAZ1B, RPL29, RELA, NFIX, NUP133, CCNL1, CEBPA, SLC38A2, SPCS2, NFAT5, NEK7, METTL6, TKFC, SFPQ, ZYX, NDC1, BLTP1,
MACF1, ZNF608, WBP11, CCNE2, EP300

Kinase: CHAK2 (transient receptor potential cation channel subfamily M member 6)
